Organism: Homo sapiens
Source: Enrichr library Elsevier Pathway Collection
Set type: genes taking part in a curated pathway
Resource: http://www.transgene.ru/disease-pathways/

Genes (20):
BMI1, CDH1, EZH2, MIR101-1, MIR10B, MIR130B, MIR200A, MIR200B, MIR200C, MIR205, MIR21, MIR34A, MIR34C, MIR9-1, MIR92A1, SNAI1, SNAI2, SUZ12, ZEB1, ZEB2

Set: MicroRNAs in Epithelial to Mesenchymal Transition in Cancer
